# Peters anomaly

Organism: Homo sapiens
Source: Enrichr library Rare Diseases AutoRIF ARCHS4 Predictions
Set type: genes associated with a disease
Resource: https://amp.pharm.mssm.edu/geneshot/

Genes (200):
FBLN1, ATP2B4, SAMD4A, MMP2, USP53, SNX33, COL6A3, RHBDF1, NDST1, TRAM2, FZD2, PTPN14, VASN, TPM4, FKBP10, GLI3, CD276, MXRA5, AMOTL1, MTCL2, ARHGAP35, BMP1, CHST3, DYNC1H1, HEG1,
ITGB1, KIF13A, VEGFC, LATS2, COL1A2, IRS1, ADAMTS2, COL11A1, HDLBP, PCDHGB5, FN1, CREB3L1, COL5A1, TRIO, BCAR1, ABL1, TENM3, LAMA4, COL6A2, TAGLN, PDGFRB, CCN1, CALU, MYOF, PRRX1,
LAMB2, CD248, LRP6, CALD1, SPARC, NXN, MXRA7, MRGPRF, TBC1D16, DVL3, FBN1, LOXL2, ARHGEF17, CAVIN1, SCARF2, MRC2, PLPP3, PHLDB1, PARVA, AFAP1, TANC1, SEPTIN11, SYDE1, DOCK1, CRIM1,
PALLD, CCN2, SLIT3, TEAD1, SLC12A4, SH3PXD2B, FSTL1, COL16A1, TEAD3, EFNB2, SEPTIN10, SASH1, DST, PTPRS, PKD2, MPRIP, NTN4, COL5A2, KANK2, CNOT12, GPC1, P3H3, PRRC2B, EVC, KIRREL1,
PLXNA1, MYLK, APP, FBLN5, RAB11FIP5, PTPRM, LOXL1, GAS1, DLG5, ADGRA2, AMOTL2, FBLN2, ANTXR1, ADAM33, COL1A1, LOX, TIMP2, FKBP9, PCDH18, ADAMTS1, SSC5D, DCHS1, LTBP2, NID1, C1orf198,
CCDC80, SNTB2, RECK, EFEMP2, MYL9, PCOLCE, EXT1, TMTC1, IL6ST, PTK7, NFATC4, SH3PXD2A, PXDN, LRP1, SH3BP4, CTIF, DAG1, CDC42BPB, NID2, CDH11, NCKAP1, YAP1, RASSF8, PTPN21, EHD2,
BMPR2, NEO1, COLEC12, FBXL7, CTNNA1, DDR2, DENND2B, AFF4, MPDZ, WNT5B, STC2, FERMT2, RAI14, LAMB1, TJP1, MYO1C, COL8A1, PAMR1, MYO1B, CLMP, EMILIN1, MXRA8, SELENON, COL4A5, MARVELD1,
MEGF8, SERPINH1, ADAMTS7, COL4A2, CKAP4, PTPRK, TMEM47, APBB2, FGFR1, COL12A1, ARHGEF12, JCAD, VGLL3, GAS6, ZC3H7B, GPX8, CTNND1, LAMC1, LTBP1, CLIC4, RCN1, COL6A1, FRMD6, GNG12, NAV2
